GO term: positive regulation of protein localization to nucleus
Species: Canis lupus familiaris
Database: Gene Ontology annotations
Description: Any process that activates or increases the frequency, rate or extent of protein localization to nucleus.
Identifier: GO:1900182
Synonyms: activation of protein localization in nucleus; positive regulation of protein localisation to nucleus; positive regulation of protein localization in cell nucleus; positive regulation of protein localization in nucleus; up regulation of protein localisation to nucleus; up regulation of protein localization in cell nucleus
Parent terms: is a regulation of protein localization to nucleus; is a positive regulation of protein localization
Regulates: positively regulates protein localization to nucleus
Child terms with annotated genes: positive regulation of protein import into nucleus (22); positive regulation of protein localization to nucleolus (1); positive regulation of protein localization to Cajal body (1)
Aspect: biological process
Evidence codes: IEA electronic annotation; ISS sequence or structural similarity

Genes annotated directly (1):
- EDN1 (endothelin 1): involved in, ISS; IEA

Genes annotated directly: involved in, IEA (18):
CDK1, CDK5RAP3, CREBBP, DTX3L, F2, FERMT2, INS, IPO7, JAK1, KAT7, NGFR, SESN2, TCF7L2, TESK1, TGFB1, TGFB2, WWTR1, YAP1

Further genes annotated to more specific terms (23):
HCLS1 TRIM28 CHP2 TERT CDH1 PIK3R2 RBM22 EFCAB7 ZPR1 PRKCD LEP EP300 PTPN22 TPR MAVS HDAC3 DMAP1 UBR5 PRKD1 MEPCE BAG3 IPO5 ECT2
